microRNA set: NONHSAG004617
Species: Homo sapiens
Database: miEAA, NPInter mature

microRNAs (1):
- hsa-miR-543
